glutamine synthetase activity
Caenorhabditis elegans, Gene Ontology annotations

Catalysis of the reaction: ATP + L-glutamate + NH4+ = ADP + H+ + L-glutamine + phosphate.

Identifier: GO:0004356
Synonyms: glutamate-ammonia ligase activity
Parent terms: is a ammonia ligase activity
Aspect: molecular function
Evidence codes: IBA biological aspect of ancestor; IEA electronic annotation

Genes annotated directly: enables, IEA; IBA (5):
- gln-1 (glutamine synthetase)
- gln-2 (putative glutamine synthetase)
- gln-3 (Glutamine synthetase;glutamine synthetase)
- gln-5 (glutamine synthetase)
- gln-6 (glutamine synthetase)
